abnormal fetal atrioventricular canal morphology
Mus musculus (genes given as human orthologs), Harmonizome dataset MPO Gene-Phenotype Associations

any structural anomaly of the common canal connecting the primordial atrium and ventricle during fetal development; the dorsal and ventral endocardial cushions develop in the walls of the common atrioventricular canal, grow toward each other and fuse, dividing the common atrioventricular canal into right and left atrioventricular canals and the atrioventricular septum (Mammalian Phenotype Ontology, MP_0006107)

Link: http://www.informatics.jax.org/searches/Phat.cgi?id=MP:0006107
Set type: phenotype
Association: gene-phenotype associations from phenotyping studies of knockout mice
Measurement: association by various assays depending on phenotype

Genes (58):
JUP, MYL7, ERBB4, PTPN11, PTPRJ, CCN1, FOXP1, SMAD7, MAP2K5, IFT27, CCN3, ECE1, ERBB2, ERBB3, BMP10, TNNT2, NKX2-5, NRG1, ACVRL1, CHD7, NFATC1, PITX2, SLC8A1, INVS, PEPD,
VCL, SENP2, VCAN, HAS2, ADAM19, KLF3, HAND2, TMOD1, PDPN, TLL1, SHC1, EPHA3, TBX3, TBX5, ALDH1A2, CITED2, TGFB2, GJA5, GJC1, ZFPM2, ELP1, ACKR3, OSR1, DNAH5, CXADR,
NF1, HHEX, TBX1, TBX2, FN1, PKD1, IFT25, RXRA
